Organism: Homo sapiens
Source: Gene Ontology annotations
Aspect: molecular function
Evidence codes: EXP inferred from experiment; IBA biological aspect of ancestor; IDA direct assay; IEA electronic annotation; IMP mutant phenotype; TAS traceable author statement

Genes annotated directly (5):
- B4GALT1: enables, IDA PMID:16157350; IDA PMID:27872474; EXP PMID:29133956; IDA PMID:33805; 6 more
- B4GALT2: enables, IDA PMID:27872474; EXP PMID:9405390; IEA
- B4GALT3: enables, IDA PMID:11588157; EXP PMID:9405390; IEA
- B4GALT4: enables, IDA (part of keratan sulfate proteoglycan biosynthetic process) PMID:17690104; IEA
- B4GALT7: enables, IDA PMID:24052259

GO term: beta-N-acetylglucosaminylglycopeptide beta-1,4-galactosyltransferase activity
Catalysis of the reaction: UDP-galactose + N-acetyl-beta-D-glucosaminylglycopeptide = UDP + beta-D-galactosyl-(1->4)-N-acetyl-beta-D-glucosaminylglycopeptide.
Identifier: GO:0003831
Parent terms: is a UDP-galactosyltransferase activity
